regulation of mitochondrion organization
Sus scrofa, Gene Ontology annotations

Any process that modulates the frequency, rate or extent of a process involved in the formation, arrangement of constituent parts, or disassembly of a mitochondrion.

Identifier: GO:0010821
Synonyms: regulation of mitochondrion organisation
Parent terms: is a regulation of organelle organization
Regulates: regulates mitochondrion organization
Child terms with annotated genes: regulation of mitochondrial fusion (8); regulation of mitochondrial fission (15); regulation of release of cytochrome c from mitochondria (21); regulation of mitochondrial outer membrane permeabilization involved in apoptotic signaling pathway (11); positive regulation of mitochondrial DNA metabolic process (2); regulation of cristae formation (4)
Aspect: biological process
Evidence codes: IBA biological aspect of ancestor; IEA electronic annotation

Genes annotated directly (1):
- ATP13A2 (ATPase cation transporting 13A2): involved in, IBA; IEA

Genes annotated directly: involved in, IEA (17):
- AKT3 (AKT serine/threonine kinase 3)
- EP300 (E1A binding protein p300)
- FGD4 (FYVE, RhoGEF and PH domain containing 4)
- MIEF2 (mitochondrial elongation factor 2)
- MUL1 (mitochondrial E3 ubiquitin protein ligase 1)
- OPA1 (OPA1 mitochondrial dynamin like GTPase)
- PARL (presenilin associated rhomboid like)
- PINK1 (PTEN induced kinase 1)
- PISD (phosphatidylserine decarboxylase)
- PRMT6 (protein arginine methyltransferase 6)
- RAP1GDS1 (Rap1 GTPase-GDP dissociation stimulator 1)
- RHOT1 (ras homolog family member T1)
- RHOT2 (ras homolog family member T2)
- SIRT7 (sirtuin 7)
- STOX1 (storkhead box 1)
- TMX2 (thioredoxin related transmembrane protein 2)
- VPS35 (VPS35 retromer complex component)

Further genes annotated to more specific terms (47):
ADCK1, BAD, BAX, BBC3, BCL2L11, BID, BNIP3, BOK, CKMT1A, ENDOG, FAM162A, FXN, GHITM, GSK3A, HGF, HIP1R, HRK, IFI6, IGF1, LRRK2, MARCHF5, MCU, MFF, MICU1, MIEF1,
MLLT11, MMP9, MPV17L, MSTO1, MTFP1, OMA1, PGAM5, PLAUR, PLSCR3, PRELID1, PSMD10, RALA, RALBP1, SLC25A5, SLC35F6, SPIRE1, SSBP1, STAT2, TFRC, TMEM102, TMEM14A, VAT1
